Gene set: Enlarged Thymus MP:0000709
Species: Mus musculus
Database: Enrichr library MGI Mammalian Phenotype Level 4 2024
Set type: genes associated with a phenotype
Resource: http://www.informatics.jax.org/

Genes (172):
Amelx, Chuk, Meis3, Cobll1, Trabd2b, Fgd1, Syngr1, Plppr5, Asah1, Psen2, Tcf3, Klhl6, Prdm8, Ror1, Runx2, Ddb1, Mmp20, Kcnn4, Btbd7, Pten, Gdf6, Krt72, Ung, Gpr83, Ptgis,
Marveld3, Fbxw20, Zc2hc1c, Prss12, Sack1d, Proser2, Slc38a7, Ube2n, Arb2a, Shisal1, Prss35, Krt27, Abca5, Mtap, Gabra5, Naa38, Lhx5, Ca6, Adrm1, Ace2, Golph3, Hycc1, Krt31, Mogs, Klk10,
Tppp3, Naa25, Camk4, Tcaf2, Hormad2, Timm13, Fam120c, Chst2, Ano2, Klhl1, Canx, Mfng, Ascl5, Nfatc2, Clock, Churc1, Sox14, Apobec1, Otop1, Vamp4, Calb1, Inpp5d, Adk, Rnf208, Alad,
Ptprz1, Ythdf3, Anxa1, Rffl, Rnf5, Ccdc198, Fam185a, Vegfd, Ptpn22, Pstpip1, Skida1, Hcls1, Fam167a, Atp1a1, Polr1b, Itgb6, TNFRSF10A, Rlim, Spred1, Rnasel, Spryd4, Cobl, Fam53a, Cd38, Apbb1ip,
Kbtbd3, Golt1b, Arg2, Cdkn1b, Rnf168, Fas, Errfi1, HLA-DQA1, E2f1, Pip, VNN3P, Nfe2l2, Dtx4, Fgf20, Cer1, Asphd1, Terb1, Marchf3, Btbd18, Tbata, Tnfrsf8, Ccr3, Ak7, Zfat, Mapkapk3,
Ets1, Cops8, Pgc, Thoc1, Tyro3, Cabin1, Rhag, Prss21, Mmp13, Fat3, Gak, Agpat5, Cul9, Pold1, Fbxo25, Casp14, Fasl, Prkab1, Psmb11, Scel, Hephl1, Crx, Asb5, Lmod3, Krt1,
Pla2g5, Prss33, Trim13, Fmo3, Fam81a, Lgr6, Sult1a1, Tekt1, Slc24a4, Pabir2, Cdk6, Sall3, Gsdma, Lrrc17, Pglyrp4, Otc, Rras2, Cngb3, Irf4, Lrig3, Cimap1b, Ikzf1
